# dTDP-glucose 4,6-dehydratase activity

Organism: Danio rerio
Source: Gene Ontology annotations
Aspect: molecular function
Evidence codes: IEA electronic annotation

Catalysis of the reaction: dTDP-glucose = dTDP-4-dehydro-6-deoxy-alpha-D-glucose + H2O.

Genes annotated directly (1):
- tgds (TDP-glucose 4,6-dehydratase): enables, IEA

Identifier: GO:0008460
Parent terms: is a hydro-lyase activity
